Set: Abnormal Brown Adipose Tissue Thermogenesis MP:0011699
Species: Mus musculus
Database: Enrichr library MGI Mammalian Phenotype Level 4 2024
Set type: genes associated with a phenotype
Resource: http://www.informatics.jax.org/

Genes (10):
Ccdc92 Fgf21 G0s2 Hacd2 Igf2bp2 Letmd1 Npffr2 Oma1 Prkg1 Taf7l
